# Barr body

Organism: Rattus norvegicus
Source: Gene Ontology annotations
Aspect: cellular component
Evidence codes: IEA electronic annotation; ISO sequence orthology; ISS sequence or structural similarity

A structure found in a female mammalian cell containing an unpaired X chromosome that has become densely heterochromatic, silenced and localized at the nuclear periphery.

Genes annotated directly (4):
- Macroh2a2 (macroH2A.2 histone): located in, ISO
- Lrif1 (ligand dependent nuclear receptor interacting factor 1): located in, ISS; ISO
- Macroh2a1 (macroH2A.1 histone): located in, IEA; ISO
- Smchd1 (structural maintenance of chromosomes flexible hinge domain containing 1): located in, IEA; ISO

Shown not to apply (1):
- H2az1 (H2A.Z variant histone 1): located in, ISO

Identifier: GO:0001740
Parent terms: is a nuclear chromosome; is a X chromosome
